# [3H]-PHORBOL 12,13-DIBUTYRATE

Organism: Homo sapiens
Source: DGIdb

Targets (5):
- ATAD5 (ATPase family AAA domain containing 5): DTC
- PRKCA (protein kinase C alpha): DTC
- PRKCD (protein kinase C delta): DTC
- PRKCE (protein kinase C epsilon): DTC
- RASGRP3 (RAS guanyl releasing protein 3): DTC
